Organism: Danio rerio
Source: Alliance of Genome Resources disease annotations
Evidence codes: IEA electronic annotation

Associated genes (13):
- agtr1b (angiotensin II receptor, type 1b): marker via orthology, IEA based on Agtr1a (Rno)
- cyp19a1a (cytochrome P450 family 19 subfamily A member 1a): marker via orthology, IEA based on Cyp19a1 (Rno)
- cyp19a1b (cytochrome P450 family 19 subfamily A member 1b): marker via orthology, IEA based on Cyp19a1 (Rno)
- emp2 (epithelial membrane protein 2): implicated via orthology, IEA based on Emp2 (Mmu)
- epoa (erythropoietin a): implicated via orthology, IEA based on EPO (Hsa)
- epob (erythropoietin b): implicated via orthology, IEA based on EPO (Hsa)
- grin1a (glutamate ionotropic receptor NMDA type subunit 1a): marker via orthology, IEA based on Grin1 (Rno)
- grin2aa (glutamate ionotropic receptor NMDA type subunit 2A a): marker via orthology, IEA based on Grin2a (Rno)
- grin2ba (glutamate ionotropic receptor NMDA type subunit 2B a): marker via orthology, IEA based on Grin2b (Rno)
- grin2bb (glutamate ionotropic receptor NMDA type subunit 2B b): marker via orthology, IEA based on Grin2b (Rno)
- pdx1 (pancreatic and duodenal homeobox 1): marker via orthology, IEA based on Pdx1 (Rno)
- ppargc1a (peroxisome proliferator-activated receptor gamma, coactivator 1 alpha): marker via orthology, IEA based on Ppargc1a (Rno)
- serpine1 (serpin peptidase inhibitor, clade E (nexin, plasminogen activator inhibitor type 1), member 1): marker via orthology, IEA based on SERPINE1 (Hsa)

Disease: placental insufficiency
A placenta disease that is characterized by insufficient blood flow to the placenta during pregnancy.
Identifier: DOID:3891
Synonyms: placental dysfunction; uteroplacental insufficiency; uteroplacental vascular insufficiency
Parent terms: is a placenta disease
